Organism: Mus musculus (genes given as human orthologs)
Source: ChEA3, literature ChIP-seq library
Content: genes bound by the factor in one published ChIP-seq study

Putative targets (837):
RHOU, TREML1, CALM1, P2RX3, NUDT4, BLOC1S2, ACLY, POR, PFN2, FRRS1, ASB3, IMPDH1, DCK, RGL1, SRM, PTPN1, GABBR1, IL31RA, B3GNT7, PPARD, DRAM2, RFX2, ANP32E, RHBDD2, USP2,
B4GALNT1, KIF13B, SH3KBP1, IL12A, MAN2A1, NASP, LPIN1, PLA2G12A, WIPI1, CRLF3, DEF6, CLIC4, PMP22, NUP210, RRAGC, PALM, PRPS1, TTC9C, SLC39A8, LCP1, VCAM1, ARRB1, SEC14L1, MCUB, TRIM45,
KLHL25, SDCBP, ALCAM, APRT, TSHR, SRP68, TOB2, GTF3C6, LMBR1, GZF1, PAFAH2, FOXO3, EGLN3, IRF1, AGL, METTL8, KLF13, EIF2S2, OSBPL2, PTPN6, TK1, HSD11B1, PEF1, TEC, NEAT1,
ZBTB8A, FBXO4, MOCS2, VCAN, MYO1D, IL1R2, TADA3, ZFP1, CSNK1E, CYB561A3, ACSL1, BANK1, RTN4, NAV1, CDK5R1, GATA3, IL15RA, ADCY9, HMGXB3, MAP4K4, MRPS35, ARHGAP15, SLC46A1, SLC25A26, GFI1,
COIL, CCDC28B, FKBP5, PRNP, IFFO2, NUP205, CCDC158, GAPT, PBX4, ICAM2, L3MBTL2, PDCD4, GTSF1L, ARHGEF10L, TBC1D1, RND3, CEP85, STK17B, SKP1, SAMD9L, MDN1, STK24, PLIN2, GSTM1, RANBP9,
PPID, TNFAIP8, ANKRD13A, SLC24A3, ABHD11, PIK3CB, APPL1, G3BP1, RILPL2, CLIP2, RAP1GAP, GNG12, PPFIBP1, SH2B1, TBC1D9B, RAD51B, PKN1, POLG, B4GALT6, MIDN, RAC1, SLC35C1, CSF1, FBXO33, BID,
BLVRB, CITED2, NUB1, CDYL2, TBL1X, RPTOR, MINDY1, ANAPC1, IRF2, ZDHHC20, LRRFIP1, TCF7, MSH6, FLNA, SLPI, USP6NL, USP32, GCNT2, RETREG2, GFPT2, DUSP1, CDK6, JUNB, SSR2, HSPH1,
SIRPA, RALBP1, MXI1, PDK1, GTSF1, NT5E, PHLDA1, LHFPL2, DCLRE1B, SERBP1, MUC13, WASF2, CLRN3, PCP4L1, RPL31, DDIT3, TMEM63A, TMSB10, SSR1, KAT6B, TRAFD1, THOC5, LGALS8, HAAO, MITF,
CDK19, QRSL1, TTC39B, RSAD2, MRPS6, KYAT1, UCK2, ANLN, HP1BP3, TBC1D23, RAP1B, ERGIC2, TIAL1, RAB3GAP2, SRGN, PSTPIP2, SNTB2, N4BP1, RHOG, MCL1, JAK2, SPECC1, GSN, PTCH1, PLPP5,
CD33, ITPR1, PLAC8, CENPP, NOS2, SLC22A4, COLGALT1, ALDH3A2, RBMS1, SORT1, NDUFS7, FAM3C, LYAR, CHCHD7, BBS2, DUT, AOAH, DOCK11, GNG10, GLIPR1, RBBP7, HSPA2, CDC5L, LPP, METAP2,
CR1L, IRF4, CHD9, UNK, MIGA1, DGKG, POC1A, GFI1B, MKRN1, PSMG1, PYGL, GRB14, IL17RA, PCYOX1L, VAMP3, PECAM1, SLMAP, RREB1, MAPK3, IL1RAP, SQSTM1, CAVIN1, HCAR2, SLC29A1, ANP32A,
PIK3C3, LCP2, RIPOR1, SLC27A3, APAF1, CDC37L1, SNX24, TMEM107, PPM1H, ACAD9, DTYMK, GNL3, RBM43, CMTM7, STBD1, FRS2, NFKBID, KLK10, PEX10, HOMER1, DAZAP1, IDH1, AGPS, ULK2, AMIGO2,
MPO, SLC7A5, SMURF1, CLDN11, PLEKHB2, IQSEC1, HBP1, BTBD9, CTSG, RAD54B, PITPNA, SRPK2, IFNGR1, DIP2C, GPN3, PRG3, ADORA2B, PRPF19, PIK3IP1, BCL6, JAZF1, DEGS1, MYO1F, SGK1, OLFML2B,
PPP1R14C, TIMM9, MEGF10, MICAL1, TMEM120A, XBP1, WIPF1, HSPA8, AMDHD2, P2RY1, EIF4E3, MCF2L, PKP4, LFNG, ALAS1, UBA5, GPT2, TFEC, CD274, FBXO28, SMAP2, AMPD3, BTD, SERPINB2, NFIC,
MKNK2, ACBD6, TLE6, COX18, CALM2, PLEK, SNX11, SQOR, RAB1A, PPP6R1, CDCA4, TRPV2, RSU1, LMNA, KLHDC4, GHR, ATP6V1A, PFKL, COQ9, ACVR1B, QARS, TTPAL, KCNAB2, MED7, SUPV3L1,
EEIG2, MTFR1L, OXR1, NSD2, SUN2, UBE3D, NCF2, MAP3K3, SIPA1L1, GTF3C4, PPP3CA, ITGAL, CDCA7L, GRIA3, KATNAL1, MICALL1, GCLM, HSP90AA1, DAAM1, ID1, NEDD9, UBE2H, MRTFA, ABHD14A, NADK,
MRPL45, OTUD4, DUSP6, RANBP2, SAV1, ZNFX1, VAMP5, PTK2B, EVPL, ZBTB44, HPCAL1, NOTCH1, ATE1, SEMA3C, PTPN12, SLC20A2, ING4, PTRH2, EEA1, SWAP70, SSNA1, MTHFD1L, ITGA4, RAPGEF1, EXOSC6,
BRPF1, IGF1R, KLF9, BCR, AQP11, H2AX, STAB1, BUD13, POLR2I, MEN1, LRP4, SHROOM2, PRKCH, SPI1, SLC25A39, SELL, FAM110C, MAT2A, B9D2, PXYLP1, NEK8, STRBP, GPR65, SERTAD1, NT5DC2,
BAG3, GNPTAB, MALT1, ACOT7, DIO2, TMX4, MAML2, SMC3, DNAJC21, GLRX, TDRD3, VAMP8, TRIO, FMNL1, MT2A, BCL2, SCARB1, MKI67, CPN1, IL33, PLAUR, PSEN2, SLC7A6, IFNGR2, DAGLB,
RAF1, MFAP3L, MAP1LC3B, SAMSN1, MRPL12, TRIM27, MYC, PRKAB1, AP3S1, ABCD2, FAS, TBXAS1, MGST2, EGLN1, KCTD12, CCND3, ASNSD1, KLF6, PLCG2, MOSPD1, FNDC3B, PLP2, CIAPIN1, THBS1, ENTPD4,
NIN, FGD4, AFDN, ACTN4, PARP8, ZBED4, DOK3, CCL5, TNFRSF1B, RIT1, LRRC8D, TRAF1, TMEM154, ADGRE5, CDC42EP3, PI16, PEX2, PABPC1, STK3, NFATC1, SOCS2, VOPP1, XPR1, DIABLO, TAB2,
CAPN2, TENT5A, BCL2L11, UBL3, PLEKHM2, RHBDF2, EXTL2, OLA1, ERCC3, LBR, VRK1, KCTD1, SLC38A2, ATP6V1C1, ZEB2, MGAT5, TOB1, OSTF1, ZFAND6, SLC29A2, RNF181, JDP2, EMILIN2, AMMECR1L, CD69,
SNX25, OSM, MREG, NDUFAF4, S100A10, SLC25A37, SPATA13, ILF3, KLF5, PLCL2, SEC24B, SHISA2, HDC, FMO5, TESMIN, TSC22D2, UMPS, TMEM108, PIP4P2, TULP4, CYB5A, WSB1, FAM169BP, PDE6D, EEF2K,
DTX4, CD24, HEBP1, BACE1, BCL2L13, STAT1, SETX, ITCH, ATP10D, SIRAL1, IFI30, ARHGAP24, UBE2G1, CELF2, RPIA, BLM, GSTT4, HELB, DUSP16, GSTO1, SELP, DEDD2, SLC7A11, SAP130, STAP1,
B4GALT1, IKZF1, SLC68A1, PREX1, ATG9B, GNAI2, NFIL3, MAP2K3, HNRNPLL, TACC1, ZRANB2, COQ2, MS4A3, PLSCR1, NKRF, NFKB1, SUB1, LILRB4, SLC38A12, CAP1, GLIPR2, STAC2, VCL, ZNF106, ABCC4,
SVIL, PLXDC1, HSD17B11, SAMHD1, PCGF5, MGLL, RAB8A, EMP3, TRMT10A, ST8SIA4, BAZ1A, POLR1E, DNAJB9, NUDC, RBM38, PTGS1, RHOB, PA2G4, SGMS2, SLTM, STC2, HDAC4, DYNLT1, AHCYL2, EIF1,
MFSD6, CHD7, TRMT112, PAPSS2, TBC1D22A, ZFYVE27, ZYX, AK3, BACH1, SNX9, TPCN2, TCP1, BCL11B, SLC2A9, CD84, PLD1, FNBP1L, JAML, NDUFAF3, MAPKAPK3, FHOD1, FGD2, FBXO9, ARHGEF28, UBXN8,
FAM110A, PTER, SUMO3, PRPS1L1, ADAM3A, PDE10A, ZDHHC6, CASP3, SMOX, IL13RA1, BAG5, SERTAD2, CALM3, GRIPAP1, ELOVL5, APBB1IP, DHRS11, MPP1, GRHPR, EIF3L, RFX5, TSEN2, EDC4, TEX2, CEP78,
PPP1R12A, DTNBP1, BMP2K, RUNX1, SNX10, NOCT, NFE2, B3GALT1, RBFOX2, ZFP36, GPR160, RAB11FIP5, USP8, RHOJ, TMEM97, ALOX5AP, FXYD5, SYNJ2, GTPBP4, RNF7, ANKS1A, METTL6, MACROH2A1, STXBP5, VDAC1,
RAB8B, HM13, NOSTRIN, PABPC1L, FUT8, LYPD6B, MOCOS, NFKBIZ, LARP1, SCHIP1, TCF4, CCDC57, CTSK, NUDT21, ZFP36L1, OSBPL9, ADGRG3, PIP5K1B, LPIN2, RELT, RASGRP2, TCF7L2, GPX4, RAB3D, TNS3,
THBD, NAP1L4, GPR107, RAB27A, MYO9B, EP400, IER3, PRUNE1, SEMA4B, PLEKHA2, VGLL4, DDX11, MYH9, IL12RB2, TBL2, MCPH1, CLEC4D, FRMD6, NDEL1, NEU1, ARID1A, ARSB, XDH, G6PC3, NCAPD3,
RAB37, LRRK2, ATXN10, RMND5B, PFKP, FAM20C, CEBPB, ANKRD28, KMT5A, GSDME, FGR, MBP, HMGB1, PLEKHB1, BRDT, KLF3, ETFB, CXCR4, GBE1, FLOT1, MCM6, ETV5, FXR1, ABHD5, IRGC,
ELAVL2, KLF7, LIMK1, EMP1, RRM2, DNMBP, CASP8, TMEM39A, PRAM1, ADSS1, MGAT4A, ELANE, SNRPF, PLEKHO2, SLC25A24, PRDM2, DAB2IP, PNPLA8, PTBP1, ESD, ARFGAP3, NOD1, SRD5A3, SET, BTG1,
JOSD1, MED26, ST7, ADIPOR2, CD93, SLC25A33, NSMCE2, DACH1, RAMP1, COP1, PLEKHF2, CNTF

Experiment (factor, PMID, method, cell type, species): MYB 21317192 CHIPSEQ ERMYB MOUSE
